Set: PMC8038136 F1
Species: Homo sapiens
Database: Enrichr library PFOCR Pathways 2023
Study: PMC8038136
Set type: genes read from a pathway figure of a published paper
Resource: https://pfocr.wikipathways.org/

Genes (12):
APC, ATF4, BCL10, CARD11, CDC37, GSK3B, JAK1, JAK2, MALT1, MDM2, PTEN, STAT3
